Gene set: TG(15:0/15:0/20:2n6)
Species: Homo sapiens
Database: Harmonizome dataset HMDB Metabolites of Enzymes
Link: http://www.hmdb.ca/metabolites/HMDB43005
Set type: metabolite
Association: protein-metabolite associations by manual literature curation
Measurement: association by literature curation

Genes (34):
APOA1 APOA4 APOA5 APOB APOC3 APOE CD36 CEL CES1 CETP CPT1A CPT1B CPT2 DGAT1 DGAT2 LIPA LIPC LIPE LIPF LIPG LPL MGLL MOGAT1 MOGAT2 MOGAT3
MTTP P4HB PLB1 PNLIP PNLIPRP1 PNLIPRP2 PNPLA3 PNPLA4 SLC27A1
